GO term: positive regulation of adenylate cyclase-activating adrenergic receptor signaling pathway
Species: Rattus norvegicus
Database: Gene Ontology annotations
Description: Any process that activates or increases the frequency, rate or extent of the adenylate cyclase-activating adrenergic receptor protein signaling pathway. An adrenergic receptor signaling pathway is the series of molecular signals generated as a consequence of an adrenergic receptor binding to one of its physiological ligands.
Identifier: GO:0071879
Synonyms: positive regulation of adrenergic receptor signalling pathway
Parent terms: is a positive regulation of G protein-coupled receptor signaling pathway
Regulates: positively regulates adrenergic receptor signaling pathway
Aspect: biological process
Evidence codes: IMP mutant phenotype; ISO sequence orthology

Genes annotated directly (4):
- Nos1 (nitric oxide synthase 1): acts upstream of, IMP (occurs in fetal cardiomyocyte) PMID:19278978
- Gsk3a (glycogen synthase kinase 3 alpha): involved in, ISO
- Mir1a-1 (microRNA 1a-1): involved in, ISO
- Mir1 (microRNA 1): involved in, ISO
